Set: Chromosome 19q13.11 deletion syndrome
Species: Homo sapiens
Database: Enrichr library Rare Diseases AutoRIF ARCHS4 Predictions
Set type: genes associated with a disease
Resource: https://amp.pharm.mssm.edu/geneshot/

Genes (200):
RPLP1, ECI1, GATA5, RPL35, MBD3, SNRPA, OXA1L, ATP5MC2, SNRPB, RPL3P4, RRN3P3, ATAD3A, TIMM13, MAGEB3, IGF2BP2, AC022153.1, GMFB, KCNJ2, ARMCX7P, LPAR4, RPS6KA6, MYBL2, TTC7B, RPS14, CDC25A,
AHCY, RASEF, RPSA, SHOX, QPRT, ERVW-1, CCT4, NDUFB11, MRPS2, RP11-20O24.4, FGF23, RACK1, FAM241A, ZMYND19, RPS4X, ALYREF, RPS15AP38, RPS29, POLE, RPS13, EIF3K, RPL41, PLAC1, RPS9, RPL17P25,
RP11-283C24.2, RPS28, NDUFV3, MZT2B, NEDD4, GADD45GIP1, RPS10, NPM1P40, NR2F6, RPL17, TCOF1, LCMT2, NPM3, HES4, RPS23, SINHCAFP3, UQCRFS1, RPL36A, APRT, MDK, MATR3, E2F1, RPL29, SPG7, RPL13A,
RPS2, AC069154.4, AP1M1, UBE2S, IRS4, C1QBP, RPL8, HNRNPA1P54, DVL2, RPS17, RPL13, GATA4, WDR62, KDELR1, AC007365.4, RAB12, NOPCHAP1, CBX2, TIMM44, AMHR2, RPL35A, PSMD8, ZC3H11D, NME4, FBL,
SELENOH, PRRG3, RPL37, RPS18, UQCRH, TXNL4A, RPL26, PTBP1, LSM4, KLHL15, PKMYT1, ATXN3, CYP3A5, SUSD3, XRCC2, ZNF219, CHST12, PSMG1, HNRNPL, TMEM26, RPS15A, RPL36, RPS3, DNASE1, RPL18,
RPL6, RPS11, PRDX6, TIMM50, RPL7A, PRMT1, RANBP1, RNF215, REEP6, CNNM2, CDT1, RPL4, RP4-569D19.5, RPS5, GTPBP3, RP5-862P8.2, TOMM40, SERPINA5, RP11-844P9.2, KCNJ3, COMMD4, RPS20, RPL37A, RP11-325O24.5, RAC3,
RPLP0, ELOB, RPS8, RPS24, MAFF, RPL32, RPL14, RPL12, NME2, ZNF26, THOP1, HNRNPAB, RP11-38O23.4, MAVS, MRPS34, RCC1, RPL38, RPL10A, CMSS1, RPS16, MRPL12, PA2G4, MRPL11, MALSU1, AC006116.14,
INHA, TONSL, RPLP2, PLEKHA3, ISOC2, RPL22, NEUROD2, CHAF1A, VN1R51P, RPS7, C1orf122, TRIM28, CENPV, CTD-2218G20.1, GNRHR2, STAG2, RPL11, HSFX2, RPS15, SSRP1, DHFR, RPL15, PGAM5, COX6B1, RPSAP48
